mating pheromone secretion
Drosophila melanogaster, Gene Ontology annotations

The regulated release of a mating pheromone, a peptide hormone that induces a behavioral or physiological response(s) from a responding organism or cell, that contributes to a process of sexual reproduction.

Identifier: GO:0071834
Synonyms: mating-type pheromone secretion
Parent terms: is a peptide hormone secretion
Aspect: biological process
Evidence codes: IMP mutant phenotype

Genes annotated directly (1):
- Obp56h (Odorant-binding protein 56h): involved in, IMP PMID:27558663
